# [methionine synthase] reductase (NADPH) activity

Organism: Gallus gallus
Source: Gene Ontology annotations
Aspect: molecular function
Evidence codes: IBA biological aspect of ancestor; IEA electronic annotation

Catalysis of the reaction: [methionine synthase]-cob(II)alamin + NADPH + H+ + S-adenosyl methionine = [methionine synthase]-methylcob(I)alamin + S-adenosylhomocysteine + NADP+.

Genes annotated directly (1):
- MTRR (5-methyltetrahydrofolate-homocysteine methyltransferase reductase): enables, IEA; IBA

Identifier: GO:0030586
Synonyms: [methionine synthase]-cobalamin methyltransferase (cob(II)alamin reducing) activity
Parent terms: is a oxidoreductase activity, acting on metal ions, NAD or NADP as acceptor
